Organism: Homo sapiens
Source: DSigDB
Evidence: PubChem bioassay activity

Targets (3):
- GLS (glutaminase): Potency 19.9526 uM
- OPRK1 (opioid receptor kappa 1): EC50 0.157 uM; EC50 0.55 uM
- RGS4 (regulator of G protein signaling 4)

Compound: (+)-(5alpha,7alpha,8beta)-N-Methyl-N-[7-(1-pyrrolidinyl)-1-oxaspiro[4.5]dec-8-yl]-benzeneacetamide
